MP:0000208 decreased hematocrit
Mus musculus, Enrichr library MGI Mammalian Phenotype 2017

Set type: genes associated with a phenotype

Genes (149):
Dcc Abcg5 Ace Add2 Adgrf5 Ahsp Ank1 Apc Apoe Aprt Atf4 Atp4a B4galt1 Bnip3l C9orf72 Cby1 Ccbe1 Cd47 Cd59a Cebpa Chd2 Ciapin1 Clec1b Col4a1 Col4a2
Col4a5 Cp Cyp1a1 Cys1 Dctn5 Dmtn E2f4 Elk4 Enam Epb41 Epb42 Epor Eps8l3 Epo Ercc2 Exoc6 Trf F9 Fbln1 Fbxo7 Fech Fgfrl1 Fgg Fli1 Foxp3
Frzb Gata1 Gna11 Gpi1 Gps1 Hba Hbb Hbb-b1 Hk1 Hmox1 Hprt1 Ikzf1 Il2 Il2ra Inhba Ireb2 Irf8 Itgb3 Jmjd6 Kcne2 Kit Kitl Klf1 Kmt2e Lama4
Ldha Lgmn Lhx2 Lig1 Mir144 Mir146 Mir451a Mpl Mtus1 Muc2 Myb Mysm1 Nckap1l Ncor1 Nfe2l1 Nfe2l2 Nmnat3 Nppa Osm Osmr Pbx1 Pdgfb Pfkm Pgm3 Pik3c2a
Pklr Pknox1 Ppp1r15b Prdx1 Prdx2 Prkaa1 Prkab1 Prkag1 Prkg1 Prom2 Ptch2 Ptgs2 Ptpn2 Rbm38 REN Rock1 Rrm2b Runx1 Sgpl1 Spp1 Slc11a2 Slc20a1 Slc4a1 Slc4a4 Smap1
Snai2 Socs1 Sod2 Spi1 Spta1 Sptb Add1 Steap3 Tal1 Tg Tgm2 THUMPD3-AS1 Tiparp Tmprss6 Tnip1 Tns2 Tpi1 Tpo Trp53 Tspan33 Ttc28 Uevld Zfp36l2 Zfp950
